# insulin receptor activity

Organism: Rattus norvegicus
Source: Gene Ontology annotations
Aspect: molecular function
Evidence codes: IBA biological aspect of ancestor; IDA direct assay; IEA electronic annotation; IMP mutant phenotype; ISO sequence orthology; ISS sequence or structural similarity

Combining with insulin receptor ligand and transmitting the signal across the plasma membrane to initiate a change in cell activity.

Genes annotated directly (4):
- Igf1r (insulin-like growth factor 1 receptor): enables, IBA
- Insr (insulin receptor): enables, IMP PMID:12850498; IDA PMID:12891559; IDA PMID:17023527; IMP PMID:17023527; 4 more
- Insrr (insulin receptor-related receptor): enables, IBA
- Mup4l1 (major urinary protein 4 like 1): enables, ISS

Identifier: GO:0005009
Synonyms: insulin-activated receptor activity
Parent terms: is a transmembrane receptor protein tyrosine kinase activity; is a protein-hormone receptor activity
